GO term: positive regulation of follicle-stimulating hormone secretion
Species: Homo sapiens
Database: Gene Ontology annotations
Description: Any process that activates or increases the frequency, rate or extent of the regulated release of follicle-stimulating hormone.
Identifier: GO:0046881
Synonyms: positive regulation of follicle stimulating hormone secretion; up regulation of follicle-stimulating hormone secretion; up-regulation of follicle-stimulating hormone secretion; upregulation of follicle-stimulating hormone secretion
Parent terms: is a positive regulation of gonadotropin secretion; is a regulation of follicle-stimulating hormone secretion
Regulates: positively regulates follicle-stimulating hormone secretion
Aspect: biological process
Evidence codes: IEA electronic annotation; IPI physical interaction; TAS traceable author statement

Genes annotated directly (4):
- INHBA (inhibin subunit beta A): involved in, TAS PMID:12456957
- INHBB (inhibin subunit beta B): involved in, IPI with INHBB PMID:3122219
- INHA (inhibin subunit alpha): involved in, TAS PMID:12456957
- LEP (leptin): involved in, IEA
